NRN1L (Homo sapiens): relations recorded in curated interaction databases

NRN1L interacts with SLC39A10 (BioGRID) [PMID 33961781]; TREM2 (BioGRID) [PMID 27477018]; UBQLN2 (IntAct/BioGRID) [PMID 32296183].